# LTK (leukocyte receptor tyrosine kinase)

Organism: Homo sapiens
Source: KEA3, GTEx.coexp library
Content: genes co-expressed with the kinase across GTEx samples

Co-expressed genes (300):
CD101, EPAS1, IL33R, BTN3A1, CYP2B7P, MACF1, TARID, SHROOM4, ITGAX, TAPBP, IL4R, FGFR4, PNPLA6, COX4I2, PODXL, TOR4A, CCDC68, RASIP1, TXK, ICAM1, HAVCR2, CD7, KANK3, TFEC, SLC16A5,
SLC15A3, TBX4, SFTPD, AGAP1-IT1, ABI3, PCAT19, MS4A15, RASAL3, DENND4B, IL7R, AGR3, LINC01169, CACNA2D2, KCNA3, INMT, BTN3A3, CD96, SP140L, OTULINL, SLCO2A1, WNT2, VEGFD, TMEM74B, MSR1, IFNGR1,
SIPA1, GBP3, CASP10, DOCK4, OGFR, CDC25B, ADA2, CASS4, KLHL6, HLA-DPB1, CD69, BTN2A2, LINC02016, PTPRB, MSN, HLA-DQB1-AS1, CALCRL, SMAD6, BCL6B, EML4, SLC34A2, SFTPC, LINC00922, TMEM44, CCDC88C,
STARD8, DDX60L, ARGLU1-DT, RBMS2, LIMD1, CA4, HSH2D, FMNL1, IRF1, FMO2, TAP2, SOSTDC1, TAGLN2, GBP4, DENND3, IL18BP, KLRB1, UBA7, ZNF792, ADGRL2, VIPR1, RS1, CFLAR, WARS1, ACVRL1,
PRR5L, CRTC2, TAMALIN, CD247, PLEKHH2, CACNA1D, EMP2, SYTL3, TCIRG1, IL15RA, KCNA10, HTR3C, SLC2A6, PRKCE, ADGRF5, ARHGAP4, RAB11FIP1, TMC6, ALDH3B1, PLAAT4, ARHGEF2, ADRB1, CLEC7A, CDH5, IL32,
RNF166, COL6A5, CYTH1, CTSH, MICAL1, HYPK, AKNA, TBX2, TRPV2, FOLR1, MARCO, GPR171, LPCAT1, MLKL, BTN3A2, ICAM2, MED4-AS1, SFTPB, HLA-DRB6, B3GNT7, NFKBID, OLR1, TAL1, PAG1, GSAP,
PIK3R5, SFTA1P, HLA-B, CD52, PHEX, CASP1, UNC13D, SIGIRR, TYK2, RAMP3, TEK, SLC39A8, FLI1, NAPSA, GIMAP8, GPRC5A, LGALS9, A2M, ICOS, TCF21, ISG20, MYO16-AS1, ECEL1P2, PTPN1, KLRK1,
GIMAP6, ITK, HLA-A, GSDMD, NLRC3, IL18R1, AGER, CLEC1A, GPCPD1, KIAA0040, MAP4K2, GRK5, PLCB2, CCR5, ARHGAP45, CD68, PCDH17, DENND1C, ZAP70, TNFRSF14, SEC14L1, LAMC3, SLC6A4, SFTA2, ALPG,
STX3, CIMAP1B, SIGLEC17P, GIMAP1, CD274, NUMB, CEACAM6, MFNG, HYAL2, ADAMTS8, CORO7, CASP4LP, ARHGEF1, RPL13AP17, IFI27, EFCC1, TNFRSF4, SAT1, RSPO4, TFPI, CCRL2, ITGAL, GVINP1, OR7E47P, CERKL,
ARAP3, DNM2, PLA2G10, FENDRR, SCARF1, ARAP1, GPRIN3, PALD1, HIGD1B, IL10RA, UNC13B, PCDH12, CD4, SFTPA1, KLRC4, PRKCH, ELF4, PARP12, SLC11A1, LCP2, USF1, DOK2, GIMAP4, ACP5, SLCO4A1,
C20orf202, TNFSF10, CARINH, HLA-DPA1, NCKAP5, HLA-F, ARRDC1, DOCK6, PTGER4, COL6A6, CCR4, CCDC102B, PARP14, BCL3, IDO1, GGTLC1, NKD2, CDK11A, TNFSF13, PARVG, CD6, WNT3A, MAP3K11, HLA-DRB1, GIMAP5,
RTKN2, B2M, CIITA, RASSF1, TCIM, MIR4635, HECW2, RGCC, ROS1, BMP5, MROCKI, CARD16, NDNF, TMEM100, CTLA4, HLA-E, TTC13, ADGRE4P, SH2D3C, CEMIP2, FHOD1, IFI30, LINC02898, HLA-DMA, FCN3
